# positive regulation of exosomal secretion

Organism: Bos taurus
Source: Gene Ontology annotations
Aspect: biological process
Evidence codes: IEA electronic annotation

Any process that activates or increases the frequency, rate or extent of exosomal secretion.

Genes annotated directly: involved in, IEA (9):
ATP13A2, LOC786363, SDC1, SDC4, SDCBP, SNF8, STAM, VPS4A, VPS4B

Identifier: GO:1903543
Synonyms: positive regulation of exosomal secretory pathway; positive regulation of extracellular vesicular exosome secretion; positive regulation of secretion of exosome; up regulation of exosomal secretion; up regulation of exosomal secretory pathway; up regulation of extracellular vesicular exosome secretion
Parent terms: is a positive regulation of cellular component biogenesis; is a positive regulation of exocytosis; is a regulation of exosomal secretion
Regulates: positively regulates exosomal secretion
